Organism: Homo sapiens
Source: Harmonizome dataset GeneRIF Biological Term Annotations
Set type: biological term
Association: gene-biological term associations from literature-supported statements describing functions of genes
Measurement: association by literature curation

Genes (390):
CD99, VEGFD, KISS1, ALK, CXADR, H2AZ1, GDF5, BOLA2, WT1, NPAP1, BEX2, ESR2, IL19, HP, GUCY1A1, HAND2-AS1, CASP3, VOPP1, CD28, MC4R, TREX1, FGF1, KDM1A, HSPA1A, IL21,
CIC, LGALS7, HMGB1, CSF1, CKAP4, FHOD1, SDC1, PSENEN, PRNP, TNFRSF11B, VEGFC, TET2, CALR, HNF1A, TRA2B, MDM2, TACR1, IGF1, APOL1, KLF4, DFFA, SLC12A2, PTEN, EZR, POU5F1,
RETN, P4HTM, APOA1, IL20, NPM1, UBD, ITGB1, HPSE, HRAS, UBE3A, ALCAM, LIF, SERPINF1, MTMR2, VEGFA, IREB2, IL1B, SLC19A1, SCUBE3, SCLT1, AQP4, SOX2, TNFSF13B, SLC3A2, GFER,
RARA, SLC2A3, ANPEP, TNFSF12, ITGA2B, SPAG9, FZD2, UBE2I, CX3CR1, PIBF1, BCL6, SRA1, TFPI, REG1B, KISS1R, ITGB3, GDNF, SHH, HBEGF, NR3C1, GHRHR, HDAC6, MAPK1, MIR145, KLF6,
ZNF804A, NGFR, CUL3, MAF, TNFRSF14, CTNNB1, TGFB1, CCN2, LIPG, ARNT, SIRPA, CLOCK, DNAJC13, CCL5, IL24, ADAD1, TGM2, MT-CO1, IDH1, BIRC5, LIN28A, IGFBP5, VIM, DYRK1B, ETV6,
PSEN1, TRPM7, GPR18, SOD2, FHL2, MIR199A1, ERBB2, MAP3K2, MYCN, MAP3K1, PTGER3, ANGPT2, CCN6, LGALS9, NOTCH1, NOTCH3, PAPPA, KMT2A, TNFSF11, MIR223, IL6R, IL1A, GZMB, IGF1R, NEGR1,
ARHGEF7, CD80, GPR17, CEACAM1, DDX3X, HNF1B, HLA-B, CSNK2A1, ABCB1, GCSAM, NOS3, CCR5, ATG16L1, CDK1, APOBEC3C, MITF, HEXB, PTP4A3, CFLAR, RNASEL, FOXP3, MIR183, EZH2, TP73, E2F2,
IL2, LGALS3, TNFRSF4, NR1H3, CXCR4, BACE1, HTR2C, PGLYRP4, NUCKS1, BCL2, P2RY6, CYP2J2, TNFSF9, XDH, KIT, TNFAIP3, EGLN2, NTRK2, PLAUR, CAV1, WRN, FCGRT, MIR34C, ELOC, DPYSL2,
SLC40A1, ABL1, PRKN, PDGFC, TP63, CRLF2, HSP90AB1, KRAS, SLC28A1, BOLA3, SOCS3, NFKB1, EPOR, CXCL12, NOTCH4, NTRK1, MET, CTCF, GPR183, NR0B1, RHEB, CDC23, GPX1, TBC1D32, AR,
MIR17HG, COMT, APP, ABCG2, LGR5, TLR4, NES, CBL, RETSAT, CD86, ATP2A2, PRLR, EFNB2, JPT1, MYC, GSTP1, CRK, POMC, IDH2, LRRK2, FLT1, TRIB1, HHIP, BRCA1, ADIPOR1,
BLTP1, ASIC1, KCNQ2, CR1, AIPL1, GRP, SLC5A6, SPEN, CEP290, PAPSS1, SERPINE1, IFNL2, EGFR, NCSTN, TP53BP1, SIM2, KLF9, ANGPT1, NRTN, PIP, BCL2L1, KLRB1, AURKB, IFNL3, MTCH2,
EIF3E, ILK, TP53, CFTR, TIMP1, DEK, SP1, CALCA, TUT4, TRPV1, PTHLH, HIF1A, REG1A, FOXO1, E2F1, BRCA2, AQP1, SBF2, DPP4, BOLA1, NR4A1, TNFRSF12A, CCNB1, CRHR2, NUCLEOLIN,
NAF1, AREG, DAG1, F8, CLEC4A, SCNN1G, KDR, KLK4, F12, MECOM, CXCR2, CD1A, PDZD11, FGFR2, TMEM18, MDC1, MUC4, EID1, SOX10, CASP8, TOX3, OXTR, GCG, CFHR1, MCL1,
RB1, TWIST1, PPARG, MTOR, HMGA2, ESR1, RTEL1, SPP1, LGALS4, CD22, NANOG, NF2, HSPB1, IL6, LEF1, FOXM1, SCARA3, CD44, EXT1, DIABLO, CRHR1, CX3CL1, FUBP1, BDNF, DKK3,
SCNN1A, KLK3, FBXW7, FYN, PRKCE, GRPR, TXNDC5, IFNL1, MUC1, AHR, IRF8, CDC45, MAP3K11, MAPT, HSF1, JAK2, NFIX, RET, ID4, CTBP1, GPER1, INSR, HSPB8, UCHL1, IL15,
ADORA2B, TRPM6, EGLN1, PLAT, PGR, MIF, STN1, SFTPA1, NRG1, LPA, RUNX1, ADIPOQ, PRL, TNFRSF13C, PGLYRP3

Set: biology
